Organism: Homo sapiens
Source: ChEA3 tissue library, innate immunity
Content: genes co-expressed with the factor in samples of this tissue

Co-expressed genes (300):
LUC7L, RBM8A, BOD1, METAP2, PPIL4, PPID, SAFB, TBC1D26, ZNF778, ZNF470, MFAP1, ZNF326, CDK11B, CWC22, PRPF38A, APPBP2, CCDC82, RSRC2, SAFB2, HSD11B1L, IFT57, TRA2A, FAM169A, BUD13, RAB22A,
RNF146, ZNF33B, PTBP2, HDIP1, LARGE1, DUSP8, EIF3J, STRN3, RNPS1P1, PGBD1, C9orf78, KHDRBS3, PACRGL, BCCIP, CTD-2207O23.12, CRY1, PPIG, MARK3, ATP8A2, NCOA6, MRFAP1L1, VAPB, PHAX, SYNE2, ZSCAN12,
NPIPP1, PAF1, ZNF275, TMEM170A, ZMAT2, KB-1027C11.4, HECW2, TTF1, ARID4B, YTHDC1, NFYB, CEBPZ, ZNF512, FAM133B, TERF2IP, RAB28, SFPQ, SRSF4, PPP1R3F, MIMS1, SBDS, HNRNPM, TM2D3, RAB21, MPPED2,
OTUD7A, ARID2, FXR1, RRN3, UBTFL1, CEP95, LUC7L2, ESF1, SRP54, BRD1, CACNA1G, CSRP2, PNN, CEP19, NKAPD1, GPBP1, SNIP1, SSB, THOC1, TAF7, RGN, DNAJC6, CAMTA1, RP11-737O24.3, ZNG1F,
GAN, UPF3B, IKZF5, SNW1, FAM3C, TXNL1, GNG4, HNRNPH3, CTD-2192J16.17, BCO1, MACO1, CH17-5A7.1, HNRNPH2, TUNAR, NPIPB3, RSF1, PRKD1, SUN1, DUX4L45, GLRA1, FAXC, GDAP1, IWS1, BASP1, KMT5B,
C1orf52, RP11-93I21.2, URGCP, PSPC1, CDH20, EIF4E, ZNF644, GSTM3, DNAJA2, YWHAE, GTF2IRD1, TRMT11, RP11-278C7.1, COLEC11, CFL1P5, NUFIP1, CCDC181, NOL9, ZC3H18, DNAJB4, PSMD10P1, TSHZ2, TARDBP, LARP1B, MPHOSPH10,
VSNL1, MTERF4, ADAMTS6, CFAP100, EIF4ENIF1, GOLGA4, FAM218A, CAVIN4, NGDN, PRKRIP1, THAP5, SEC61G, RPL23AP75, TM2D1, SPART, SMN2, KHDRBS2, YTHDF1, CNKSR2, RP11-201O14.1, MTMR9, RBM5, UBE2H, UBE2V2, TOB2,
CTD-2611O12.6, NUDCD2, MOB4, RP13-1056D16.2, TCEAL5, TBCA, ABHD17C, CSNK1D, PDAP1, UBA5, OR1E1, AC002310.10, MRFAP1, AL355480.1, UBXN1, PABPC1P8, UBTFL5, ADH1C, RP11-156G14.6, ZCCHC14, PABPC1P13, PABPC1P9, OR4C9P, TCEAL3, AC093166.2,
RP11-10F11.3, RP11-1217F2.22, CTC-352P4.1, FAM27D1, CTD-2350C19.5, PABPC1P6, TCEAL7, CRYBA1, IGHV3-20, PABPC1P12, ELAVL3, RP11-395P16.1, SEC62, TANC1, CDC37L1, ARL9, DUX4L31, DCUN1D5, CEACAMP3, CTD-3018O17.5, NEDD4L, PYGO1, DNAJC2, SLC6A15, OR7A17,
COL19A1, DSG1, ZBTB5, RP11-231C14.4, MORN2, CETN3, NAP1L4, FMR1, LSM14A, RUNDC3A, ZC3H13, BEX2, MSANTD4, LLNLR-285B5.1, PLIN1, MTND5P19, SLTM, ZCCHC3, SMC3, RBM24, LRRC37A11P, RP11-241F15.1, CLDND1, KCNK2, AASS,
AC019097.7, ZNF432, ZNF300, HSPA12A, PPP2CB, NGRN, GPATCH2, RPP40, CHD7, SRSF10, PSMC1P5, SUGP1, NAA30, HSPA13, ACSM1, HNRNPA3P6, ZNF549, MLF1, RP11-314N13.10, STARD3NL, PSMC3IP, ZNF408, EXOSC6, AC233755.2, ADM,
TMEM67, FUBP3, CCDC43, LHFPL6, PCDHA11, PABPC1L2A, TGIF2, EEF1DP1, UFM1, DONSON, CELF5, IP6K2, CNMD, GNL1, SENP2, ZMAT4, ZNF181, KDM5B, SH3BGRL2, SULT4A1, IRS1, LEMD3, IGKJ5, FDPSP8, SAMD8

Transcription factor: ZNF830 (zinc finger protein 830)
